BENSERAZIDE
Homo sapiens, Probes & Drugs

Targets (33):
- ESR2 (estrogen receptor 2): biochemical pActivity 4.82
- SAE1 (SUMO1 activating enzyme subunit 1): biochemical pActivity 5.2
- TGR: biochemical pActivity 6.5
- PTPN11 (protein tyrosine phosphatase non-receptor type 11): biochemical pActivity 4.6
- CBS (cystathionine beta-synthase): inhibitor; biochemical pActivity 4.52
- PTGS2 (prostaglandin-endoperoxide synthase 2): biochemical pActivity 6.69
- HK2 (hexokinase 2): biochemical pActivity 5.26
- KMT2A (lysine methyltransferase 2A): biochemical pActivity 4.4
- REP: biochemical pActivity 6.8
- OPRD1 (opioid receptor delta 1): biochemical pActivity 4.52
- PMP22 (peripheral myelin protein 22): biochemical pActivity 4.07
- LMNA (lamin A/C): biochemical pActivity 5.5
- FBXO3 (F-box protein 3): biochemical pActivity 5.1
- NPY1R (neuropeptide Y receptor Y1): biochemical pActivity 5.25
- KDM4E (lysine demethylase 4E): biochemical pActivity 5.5
- POLB (DNA polymerase beta): biochemical pActivity 5.38
- IAP: biochemical pActivity 5.26
- FFP: biochemical pActivity 5.09
- UBA2 (ubiquitin like modifier activating enzyme 2): biochemical pActivity 5.2
- NPSR1 (neuropeptide S receptor 1): biochemical pActivity 5.3
- MTOR (mechanistic target of rapamycin kinase): cellular pActivity 4.61
- ADORA3 (adenosine A3 receptor): biochemical pActivity 4.67
- MEX-5: biochemical pActivity 6.95
- ALDH1A1 (aldehyde dehydrogenase 1 family member A1): biochemical pActivity 4.6
- MEN1 (menin 1): biochemical pActivity 4.4
- MAPT (microtubule associated protein tau): biochemical pActivity 5.05
- POS-1: biochemical pActivity 4.43
- TDP1 (tyrosyl-DNA phosphodiesterase 1): biochemical pActivity 5.38
- ESR1 (estrogen receptor 1): biochemical pActivity 5.76
- GAA (alpha glucosidase): biochemical pActivity 5.5
- AMPC: biochemical pActivity 4.4
- DDC (dopa decarboxylase): inhibitor; drug target
- ALPG (alkaline phosphatase, germ cell): biochemical pActivity 4.94
